Organism: Drosophila melanogaster
Source: Alliance of Genome Resources disease annotations
Evidence codes: IEA electronic annotation

Associated genes (1):
- arm (armadillo): implicated via orthology, IEA based on JUP (Hsa), Jup (Mmu)

Disease: arrhythmogenic right ventricular dysplasia 12
An arrhythmogenic right ventricular dysplasia that has material basis in heterozygous mutation in the gene encoding junction plakoglobin (JUP) on chromosome 17q21.
Identifier: DOID:0110083
Synonyms: arrhythmogenic right ventricular cardiomyopathy 12; ARVC12; ARVD12; familial arrhythmogenic right ventricular dysplasia 12
Parent terms: is a arrhythmogenic right ventricular cardiomyopathy; is a autosomal dominant disease
